Organism: Homo sapiens
Source: Enrichr library UK Biobank GWAS v1
Set type: genes mapped to variants associated with a trait
Resource: https://www.ukbiobank.ac.uk/tag/gwas/

Genes (733):
ABCC2, ABCC5, ABCG8, ABHD11, ABHD2, ABI2, ACADS, ACO1, ACSL1, ACSL5, ACTL6B, ADCY9, ADGRE5, ADGRF2P, ADGRF5, ADH4, ADIPOR1, ADIPOR2, AFAP1, AFF1, AFF3, AFG2A, AHCTF1, AKAP10, ALAS2,
ALG12, ALG1L1P, ALG9, ALOX12, ANHX, ANKMY1, ANKRD11, ANKRD28, ANKRD46, ANP32B, ANXA3, ANXA9, AP1B1, AP3B1, APOBR, ARAP1, ARFIP1, ARGFX, ARHGAP15, ARHGAP18, ARHGAP32, ARHGAP45, ARHGEF3, ARHGEF9, ARID3B,
ARID4A, ARK2N, ARL17B, ARMC10, ARPC2, ASAP1, ATAD2B, ATP13A3, ATP5F1E, ATP6V0D1, ATP7A, ATP8B4, ATRX, ATXN2, BACE1, BAIAP2L2, BANK1, BAZ2A, BBS2, BBX, BCAS1, BCL2, BCL7A, BCOR, BCORL1,
BET1L, BICD1, BICDL1, BIN2, BLTP1, BLTP3A, BRD3, BRF1, BRWD3, BTBD2, BUD13, BZW2, C1orf105, C1QBP, C1QL1, C4BPA, C4BPB, CABLES1, CAMTA1, CAPG, CAPN12, CAPZA1, CAPZA2, CARMIL1, CAST,
CATIP, CATSPERG, CAVIN2, CC2D2B, CCBE1, CCDC68, CCDC71L, CCDC91, CCNH, CD151, CD164, CD226, CD2AP, CD36, CD9, CDC27, CDC42EP3, CDK12, CELF2, CEP164, CEP170, CERT1, CFAP251, CFAP77, CGN,
CHD7, CHD9, CHSY3, CHURC1-FNTB, CIMAP1A, CIT, CITED2, CKAP2L, CLDN23, CLIP1, COL18A1, COL3A1, COL4A1, COL6A6, COPS2, COPZ1, CORIN, COX6A1, CPEB3, CPEB4, CPNE1, CPS1, CRACR2B, CRCP, CREB1,
CRELD2, CRHR1, CRLF3, CSNK1G1, CTAGE1, CTSV, CUX1, CWC22, CWH43, CYFIP2, CYP27A1, CYP2C19, CYP2D6, CYP3A4, CYREN, CYRIA, DAO, DCAF5, DCANP1, DCBLD2, DDHD1, DDIT4L, DDO, DDR1, DEGS1,
DENND2A, DENND2B, DENND2C, DENND2D, DIAPH1, DIDO1, DLG3, DLGAP5, DLK1, DNAH12, DNAJC12, DNAJC5, DNM1L, DNM3, DNTTIP1, DOCK10, DOCK11, DOCK5, DOCK7, DOCK8, DOK2, DSE, DYNC2I1, EBF1, EDA2R,
EEF1AKMT3, EFCAB5, EHD3, EHD4, ELMO1, ELOVL5, ELOVL7, EML6, ENDOD1, ENO3, EPB41, EPM2A, ERC2, ERCC8, ERVMER34-1, ESPL1, ESYT2, EVI2A, EWSR1, EXOC3L2, EXOC3L4, F2R, FABP6, FADS1, FADS2,
FAM13A, FAM169A, FAM171A2, FAM30A, FAM53B, FAR2, FBXL18, FBXO30, FBXO34, FBXO46, FBXO48, FBXW2, FCER1G, FGD3, FGF16, FNIP1, FOXJ2, FOXK2, FOXN1, FRY, FXYD5, GAGE1, GALNT2, GCKR, GCSAML,
GET1, GFAP, GFI1B, GHDC, GID8, GIMAP4, GLS, GLYAT, GNA11, GP1BA, GP6, GP9, GRAP2, GRK5, GRM1, GRTP1, GSE1, GSTM1, H2AC6, H2AZ2, H2BC13, H2BC4, HAUS6, HDAC7, HDGFL1,
HERC1, HINT1, HIVEP2, HLA-B, HLA-DQA2, HLA-DQB2, HNF1A, HNRNPAB, HPDL, HTT, ICA1L, IER3, IKZF1, IL13RA1, IL21, ILRUN, IMP3, ING5, INPP5K, INTS4, IQGAP2, IRAG1, IRS1, ITGA2, ITGA6,
ITGB1BP1, ITIH6, ITPR2, ITPRIP, ITSN2, JADE2, JMJD1C, KALRN, KANSL1, KCNE4, KCNN4, KCTD20, KCTD6, KDELR2, KDM2B, KIAA0232, KIF11, KIF16B, KIF1B, KIF2A, KIF9, KIFC1, KLF12, KLF3, KLF6,
KLF9, KLHL12, KLHL18, KLHL29, KLHL8, KLLN, KPNA7, KPNB1, LCP2, LDLRAP1, LEPROT, LGALS9B, LIMS1, LIN54, LIN9, LNX2, LPAR4, LPL, LRCH1, LRP1, LRRC8A, LRRC8C, LRRFIP1, LRRK2, LUZP4,
LY75, LZTS2, M1AP, MAGEH1, MAML2, MAMLD1, MAP2K1, MAP4, MAPK14, MAST2, MAST4, MAZ, MCL1, MCM3, MCM9, MCOLN1, MEAK7, MECOM, MED18, MEF2C, MEIS1, MFSD2A, MICA, MIDEAS, MMP20,
MORF4L2, MPRIP, MRPL14, MRPL38, MRPS21, MS4A7, MSANTD1, MSI2, MTARC1, MTHFR, MTMR1, MTMR8, MUC8, MVK, MXD1, MYO1C, MYO5A, MYO9B, N4BP2L2, NALF1, NBEAL1, NCK1, NCK2, NCOR2, NDE1,
NDUFV2, NEMF, NF1, NFASC, NFATC1, NFE2, NIBAN1, NID1, NINJ2, NIPAL1, NLK, NNT, NOB1, NOC3L, NOL11, NOL4L, NOS1AP, NOS3, NOTCH4, NPEPPS, NPTX2, NRDC, NREP, NSF, NUMA1,
NUP210L, NXT2, OPRD1, OR2H2, OR2M5, OR2W1, OR4C13, OR9Q1, OSBPL8, P2RX1, P2RY2, PA2G4, PACSIN2, PAFAH1B1, PAQR8, PATE4, PBX1, PCDHB2, PCLAF, PCNX3, PCYT1A, PCYT1B, PDCD10, PDCD5, PDE4D,
PDE6B, PDE8B, PDHB, PDIA5, PDLIM1, PDLIM5, PDS5B, PEAR1, PEMT, PEX39, PFKP, PGBD1, PGBD2, PHACTR3, PHF20, PHKG2, PIK3CD, PIPOX, PITPNM2, PITX1-AS1, PKD2L1, PLA2R1, PLCB1, PLCG2, PLEC,
PLEKHM1, PLEKHO2, PLPP6, PLS3, PLXNB1, PMPCB, PNPLA3, POLA1, POLK, POLR2A, POLR2F, POR, PPARD, PPIA, PPIL3, PPL, PPP4R1, PRC1, PRDM16, PRKRIP1, PRMT7, PROSER2, PROX1, PRPS1, PRRC2C,
PSD3, PTEN, PTP4A2, PTPN22, PTPN4, PTPN9, PTPRC, PTPRJ, PVR, RAB11FIP3, RAB1A, RAB3B, RAB3GAP2, RABGEF1, RAD51B, RALB, RASIP1, RASSF3, RBM38, RBMS1, RCC2, RCCD1, RCHY1, RCOR1, REEP3,
REST, RFX2, RGS12, RGS3, RIMKLB, RIN3, RIPOR2, RMDN3, RNF145, RNF212B, RNF34, RNF4, RPS13, RSBN1, RSF1, RSRC2, RTN4, RUNX1, RXFP2, RYBP, S1PR3, SATB1, SAV1, SCAP, SCAPER,
SDCBP2, SDHAF4, SEMA3F, SEMA4F, SEPTIN5, SEPTIN6, SERPINE2, SETBP1, SEZ6, SGPP1, SH2D6, SH3KBP1, SHANK3, SIDT1, SIN3A, SIRPA, SKI, SLAIN2, SLC12A6, SLC12A7, SLC13A2, SLC22A23, SLC22A4, SLC22A5, SLC24A3,
SLC25A11, SLC25A37, SLC26A4, SLC35B4, SLC35D2, SLC39A13, SLC45A4, SLC7A3, SLC9A9, SLCO1B7, SLFN14, SLMAP, SMAP1, SMIM21, SMIM29, SNRPF, SNX13, SNX16, SNX17, SNX24, SNX8, SOST, SPATA18, SPC25, SPECC1,
SPI1, SPIN2B, SPIN3, SPIN4, SPINT2, SRGAP1, SSH1, ST3GAL4, ST3GAL5, ST7L, STAG1, STARD8, STIM1, STIP1, STK38, STK38L, STK4, STMP1, STRN, STRN3, STXBP3, STXBP5, STYXL1, SV2C, SVEP1,
SYK, SYTL4, TAGLN2, TAL1, TAOK1, TBC1D4, TBCA, TBX3, TC2N, TCF12, TCP11L2, TEC, TENT5C, TESC, TESK2, TET2, TET3, TEX2, TEX44, TFAP4, TGS1, TLK1, TMBIM6, TMCC2, TMED2,
TMEM131L, TMEM161B, TMEM170B, TMEM230, TNFRSF13B, TNKS, TNPO1, TNRC6A, TPM1, TPM4, TRAFD1, TRIM27, TRIM33, TRIM39, TRIM40, TRIM49B, TRIM5, TRIM58, TRMO, TRMT1, TRPM3, TSPYL2, TTC13, TTC28, TUBA1C,
TUT4, U2SURP, UBASH3B, UBE2D4, UBL7, UBQLN2, UBXN7, UROC1, USP1, USP25, USP51, USP7, VAV1, VCP, VMP1, VSIG4, WAS, WASL, WDR49, WFDC3, WIF1, WIPF1, WNT3, XKR6, XRCC2,
YARS2, YPEL4, YWHAB, ZAN, ZBED4, ZBTB10, ZBTB16, ZC3HC1, ZC4H2, ZCCHC24, ZCCHC8, ZDHHC14, ZFP36L2, ZFPM2, ZMAT3, ZMIZ1, ZNF132, ZNF184, ZNF217, ZNF280D, ZNF322, ZNF365, ZNF367, ZNF391, ZNF496,
ZNF584, ZNF664, ZNF710, ZSCAN12, ZSWIM6, ZWILCH, ZXDA, ZXDB

Gene set: Mean platelet volume 30100 raw
